Organism: Homo sapiens
Source: miEAA, GO Annotations indirect mature

microRNAs (3):
hsa-miR-16-5p, hsa-miR-26b-5p, hsa-miR-132-3p

microRNA set: DNA ligase (ATP) activity (GO:0003910)
